PMC10525949__F6a
Homo sapiens, Harmonizome dataset PFOCR Pathway Figure Associations 2024

Transcriptomics Reveal the Effects of Breeding Temperature on Growth and Metabolism in the Early Developmental Stage of Platax teira (Pathway Figure Optical Character Recognition, )

Study: PMC10525949
Link: https://pfocr.wikipathways.org/figures/PMC10525949__F6a.html
Set type: pathway
Association: protein-pathway associations extracted from figures in published literature
Measurement: association by literature curation

Genes (9):
APOA1, CPT2, ILK, LPL, MMP1, PLTP, SHE, UBC, UCP1
